# Headache

Organism: Homo sapiens
Source: Harmonizome dataset DisGeNET Gene-Phenotype Associations
Set type: phenotype
Association: gene-phenotype associations curated from genetic association studies
Measurement: genetic association by data aggregation from genome-wide association and other genetic association studies

Cephalgia, or pain sensed in various parts of the head, not confined to the area of distribution of any nerve. (Human Phenotype Ontology, HP_0002315)

Genes (331):
ACE, ACHE, ACSM3, ADA2, ADAR, ADCY5, ADCYAP1, ADCYAP1R1, ADORA1, ADORA2A, ADRA2B, AIP, AK3, AKR1B1, ALDH18A1, ALDH2, APC, APOE, APP, AR, ASCC2, ASTN2, ATG13, ATP1A1, ATP1A3,
AVP, AVPR2, BAG3, BDNF, BPTF, BRAF, BRCA2, BTN2A2, C1QA, C1R, CACNA1A, CACNA1D, CALCA, CALM1, CALM2, CALM3, CAMK1D, CAMKMT, CAPN1, CASP10, CASR, CAT, CCDC39, CCDC40, CCM2,
CCNO, CD46, CD6, CDAN1, CDC73, CDH23, CFAP298, CFAP300, CFH, CFI, CISH, CLCN1, CLCN2, CLCNKB, CNNM2, CNR1, CNTN2, CNTN3, COL11A1, COMT, CORIN, CRP, CSF2, CSF3, CTLA4,
CTNNB1, CTNND2, CUX1, CX3CR1, CXCL10, CYB5R3, CYP11B1, CYP11B2, DDC, DNAAF1, DNAAF11, DNAAF19, DNAAF2, DNAAF3, DNAAF4, DNAAF5, DNAAF6, DNAH1, DNAH11, DNAH5, DNAI1, DNAI2, DNAJB13, DNAL1, DOK7,
DPP4, DPT, DRC1, DRC2, DRC4, DRD2, DUSP2, EDNRA, EFL1, EGF, EHMT1, ENO2, EPM2A, EPOR, ERBB2, ERF, F9, FARSB, FAS, FASLG, FDXR, FGFR2, FGFR3, FHL5, FKRP,
FLI1, FLNA, FLT1, FURIN, FXN, GAD1, GAS2L2, GCA, GCG, GLA, GLP1R, GNRH1, GOLPH3, GPT, GPX1, GRHL3, GRIA1, HLA-DPA1, HLA-DPB1, HPGDS, HTR1A, HTR1B, HTRA1, HYDIN, IFIH1,
IFNA1, IFNA13, IFNA2, IFNB1, IFT81, IL1A, IL1B, IL2, IL5, IL6, IRAG1, IRAK1, IRF3, JAK2, KCNA1, KCNJ5, KIF23, KIT, KLF6, KRIT1, KRT20, KRT7, KYNU, L2HGDH, LAMA1,
LAMC2, LINC02210-CRHR1, LOC101060233, LPIN2, LRP1, LRP5, LRRC56, MACF1, MAOA, MAPK1, MCIDAS, MEF2D, MEFV, MEN1, MMP9, MPL, MPV17, MS4A1, MSX2, MT-ATP6, MT-CO1, MT-CO2, MTDH, MTHFR, MVK,
MYO1H, MZB1, NAGS, NARS1, NF1, NF2, NFKB2, NGF, NHLRC1, NLRC4, NLRP12, NLRP3, NME8, NOL4L, NOS2, NOS3, NOTCH2, NPC1, NTRK2, NUFIP2, OAS3, ODAD1, ODAD2, ODAD3, ODAD4,
OFD1, OPN1MW, OPN1MW2, OPRM1, OXT, PDCD10, PDE4A, PDE5A, PDGFB, PHACTR1, PIGT, PIK3CA, PLEKHA1, PLXNA2, PMEL, PNOC, POLG, POMC, PRDM16, PRKCD, PRL, PRTN3, PSEN1, PSMG1, PTEN,
PTGDS, PTGS1, PTGS2, PTH, PTPN11, PTPN22, PTPRF, PTX3, RASA1, RASGRP1, RNASEH2A, RNASEH2B, RNASEH2C, RNF168, RPGR, RSPH1, RSPH3, RSPH4A, RSPH9, S100A12, SAGE1, SAMD12, SAMHD1, SART3, SCLY,
SCN1A, SCN2A, SERPINE1, SERPING1, SH2B3, SH3BP5, SLC12A3, SLC16A3, SLC16A4, SLC19A2, SLC1A3, SLC20A2, SLC2A1, SLC6A3, SLC6A4, SMARCB1, SNAP25, SND1, SOST, SPAG1, SPNS1, SPP1, SST, STAT4, STK36,
STOX1, SUFU, TAC1, TAL1, TET2, TGFB1, THPO, TMEM94, TNF, TP53, TP63, TPX2, TREX1, TRPA1, TRPM8, TRPV1, TSHZ1, TTN, TTR, TWIST1, USP8, VANGL1, VDR, VEGFA, VHL,
VIP, WAS, WFS1, ZFHX2, ZGLP1, ZMYND10

Link: https://www.disgenet.org/browser/0/1/0/C0018681
